positive regulation of formation of translation preinitiation complex
Saccharomyces cerevisiae S288C, Gene Ontology annotations

Any process that activates or increases the frequency, rate or extent of formation of translation preinitiation complex.

Identifier: GO:1901195
Synonyms: activation of formation of translation pre-initiation complex; activation of translation preinitiation complex assembly; positive regulation of formation of translation pre-initiation complex; positive regulation of translation preinitiation complex assembly; up regulation of formation of translation pre-initiation complex; up regulation of formation of translation preinitiation complex
Parent terms: is a positive regulation of protein-containing complex assembly; is a regulation of formation of translation preinitiation complex
Regulates: positively regulates formation of translation preinitiation complex
Aspect: biological process
Evidence codes: IDA direct assay; IEA electronic annotation; IMP mutant phenotype; ISS sequence or structural similarity

Genes annotated directly (7):
- TIF4631 (translation initiation factor eIF4G): involved in, IDA PMID:30281017
- TIF1 (translation initiation factor eIF4A): involved in, IDA PMID:29192585; IDA PMID:30281017
- TIF4632 (translation initiation factor eIF4G): involved in, ISS PMID:30281017
- DED1 (DEAD-box ATP-dependent RNA helicase DED1): involved in, IDA PMID:30281017; IMP PMID:30281017; IEA
- CDC33 (translation initiation factor eIF4E): involved in, IDA PMID:30281017
- TIF2 (translation initiation factor eIF4A): involved in, IDA PMID:29192585; IDA PMID:30281017
- DBP1 (putative DEAD-box ATP-dependent RNA helicase DBP1): involved in, IDA PMID:31299079; IEA
